Organism: Homo sapiens
Source: Enrichr library Rummagene kinases
Set type: gene sets mined from supplementary tables of open-access papers
Resource: https://rummagene.com/

Genes (126):
ABCA2, ADCY6, ADH7, ALDH3B2, APC, AQP7, AQP7B, AQP7P3, ARAF, ATF6, ATP5PF, AXIN2, BMP7, CALML5, CAMK2G, CBLC, CCL4, CCL4L1, CCL4L2, CCND1, CD8A, CDC25B, CDC25C, CDC42, COL11A2,
CRK, CSNK1E, DCK, DDX3Y, DERL1, DGKI, ECH1, EGFR, FCGR2A, FCGR2B, FCGR2C, FZR1, GGT6, GLI2, GNA11, GNAI3, GPI, GRK1, GSTA1, GSTA2, GSTA3, GSTA5, GSTK1, H3-3A, H3-5,
HSD17B12, HSPD1, IFNE, IL4, IRS2, ITGB1, KIR2DL1, KIR2DL2, KIR2DL3, KIR2DL4, KIR2DL5A, KIR2DL5B, KIR2DP1, KIR2DS1, KIR2DS2, KIR2DS3, KIR2DS4, KIR2DS5, KIR3DL1, KIR3DL2, KIR3DL3, KIR3DP1, KIR3DS1, KLRD1, LAMA2,
LAMA4, MAPKAPK2, MET, MYBPC3, NPBWR1, ODC1, PARD6B, PDE6D, PI4KB, PIK3CG, PIK3R1, PIK3R5, PLCB2, PLCG1, PLCG2, PRKAA2, PRODH, PROS1, PYCARD, RELA, RPL19, SESN1, SLC25A4, SLIT3, TAS2R19,
TAS2R20, TAS2R30, TAS2R31, TAS2R33, TAS2R36, TAS2R43, TAS2R45, TAS2R46, TAS2R50, TCF7L2, TGFB2, TGFB3, TGFBR2, TLR4, TNFRSF10A, TNFRSF10B, TNFRSF10C, TNFRSF10D, TP53, TPTEP2-CSNK1E, UBE2L3, UBE2L5, UQCRB, VDAC1, VDAC3,
WAS

Set: PMC10119310-41598 2023 33059 MOESM4 ESM.xlsx-KEGG-geneset-IRAK4 IRAK4
Study: PMC10119310
